Gene-disease associations from all sources, text mining included, DisGeNET
Organism: Homo sapiens

PULMONARY FIBROSIS AND/OR BONE MARROW FAILURE, TELOMERE-RELATED, 4: PARN
PULMONARY HYPERTENSION, NEONATAL, SUSCEPTIBILITY TO: CPS1
PULMONARY HYPERTENSION, PRIMARY, 2: SMAD9
PULMONARY HYPERTENSION, PRIMARY, 3: CAV1, PTCH2
PULMONARY HYPERTENSION, PRIMARY, 4: KCNK3
PULMONARY VENOOCCLUSIVE DISEASE 1: BMPR2
PULMONARY VENOOCCLUSIVE DISEASE 2, AUTOSOMAL RECESSIVE: EIF2AK4
PURA syndrome: PURA
Pachygyria, frontotemporal: CRADD
Pachymeningitis: C8A, C8B, CRP, MPO
Pachyonychia: MBTPS2, USB1
Pachyonychia Congenita, Type 2 (disorder): KRT17, KRT16, KRT6B, KRT6A, MDM2
Pacing-induced cardiomyopathy: TBX18, XPR1
Page kidney: REN
Paget's Disease of the Nipple: ERBB2, CCND1, KRT7
Paget's disease of vulva: ERBB2, CDH1, CTNNB1, GATA3, CD274
Pagetoid reticulosis: TNFRSF8, IRF4, DUSP22
Pain Sensation Diminished: CSF3, TTPA
Pain after application: IL18R1, EBI3
Pain around eye: SCD
Pain during injection: CALCA, TRPV1, TRPA1
Pain in esophagus (finding): GCH1
Pain in femur: TIMM8A, MLRL
Pain in finger: TFCP2, IL17RD
Pain in wrist: ACR
Pain of nose: TYRP1, TBPL1
Pain of skin: CANT1
Pain of uterus: FPR1
Pain worsened: BDNF, GRIN2B, SCN9A
Pain, Referred: BDNF, CALCA, NGF, TAC1
Painful Paresthesias: INS, PMP22
Painful scar: OR2AG1
Palatal Neoplasms: KRAS
Palate telangiectasia: ACVRL1, ENG
Pale feces (finding): GPC1, PTPN3, CYP7B1, HSD3B7, RFX6
Palisaded myofibroblastoma: CTNNB1, CCND1
Pallidal degeneration: PANK2
Pallidoluysian degeneration: FXN, HTT, ATXN7
Pallidopontonigral degeneration: TARDBP, TREM2, MAPT, ACHE
Pallor of dorsal columns of the spinal cord: SETX
